Structure: embryonic/larval lymph gland
Species: Drosophila melanogaster
Database: Alliance of Genome Resources curated wild-type expression
Description: Hematopoietic organ of the larva, located along the dorsal vessel, behind the brain. It produces the plasmatocytes, crystal cells and lamellocytes which are released at the end of the larval instar and onset of metamorphosis. It is composed of 3 pairs of bilateral lobes: an anterior primary lobe, a posterior secondary lobe and the most posterior lobe (or multiple lobes), the tertiary lobe. Each lobe is separated by pericardial cells. In the late embryo, the lymph gland consists of a single pair of lobes (primary lobes) containing around 20 cells each that flank the dorsal vessel. By the second larval instar, the lymph gland is composed of two or three new pairs of posterior lobes, and the primary lobes have increased in size to contain around 200 cells. During the first and early second larval instars, the lymph gland comprises only the hematopoietic progenitor population. The lymph gland increases in size ten-fold by the late third instar, and at this stage the progenitor cells (prohemocytes) become restricted to the medial region (medullary zone) of the primary lobe and become quiescent. The differentiated hemocytes are found in the periphery (cortical zone) of the primary lobe and these cells proliferate extensively. The posterior signaling center is a group of about 30 cells at the posterior tip of the primary lobe that secretes several signaling molecules and functions as a stem-cell niche. The secondary and tertiary lobes contain prohemocytes, and rarely a differentiated cell. Lymph glands are eliminated at metamorphosis.
Identifier: FBbt:00001668
Synonyms: embryonic/larval hematopoietic organ
Parent terms: is a multi-tissue structure; is a trunk mesoderm derivative; part of larval circulatory system
Child terms with annotated genes: primary lobe of embryonic/larval lymph gland (34); secondary lobe of embryonic/larval lymph gland (4); tertiary lobe of embryonic/larval lymph gland (1)

Genes expressed here (182):
- Ahcy: (embryonic stage 15, RNA in situ); (embryonic stage 13, RNA in situ); 2 more
- AlaRS: (embryonic stage 13, RNA in situ); (embryonic stage 14, RNA in situ); 2 more
- amd: (larval stage, RNA in situ) PMID:7729591
- Ance: (embryonic stage 15, RNA in situ); (embryonic stage 14, RNA in situ); 2 more
- Arf1: (larval stage, immunohistochemistry) PMID:24707047
- asrij: (larval stage, immunohistochemistry) PMID:24707047
- Atet: (embryonic stage 15, RNA in situ); (embryonic stage 13, RNA in situ); 2 more
- awd: (embryonic stage 15, RNA in situ); (embryonic stage 16, RNA in situ); 2 more
- Bacc: (embryonic stage 16, RNA in situ); (embryonic stage 15, RNA in situ); 2 more
- Bap60: (embryonic stage 14, RNA in situ); (embryonic stage 16, RNA in situ); 2 more
- Btk: (third instar larval stage, RNA in situ) PMID:2129225
- CCT2: (embryonic stage 15, RNA in situ); (embryonic stage 13, RNA in situ); 2 more
- CCT5: (embryonic stage 14, RNA in situ); (embryonic stage 16, RNA in situ); 2 more
- CenG1A: (embryonic stage 13, RNA in situ); (embryonic stage 16, RNA in situ); 2 more
- CG10341: (embryonic stage 16, RNA in situ); (embryonic stage 15, RNA in situ); 2 more
- CG10479: (embryonic stage 15, RNA in situ); (embryonic stage 14, RNA in situ); 2 more
- CG11151 (uncharacterized protein): (embryonic stage 15, RNA in situ); (embryonic stage 14, RNA in situ); 2 more
- CG11444: (embryonic stage 14, RNA in situ); (embryonic stage 15, RNA in situ); 2 more
- CG12592: (embryonic stage 13, RNA in situ); (embryonic stage 14, RNA in situ); 2 more
- CG12814: (wandering third instar larval stage, in situ reporter)
- CG14253: (wandering third instar larval stage, in situ reporter)
- CG14629: (embryonic stage 16, RNA in situ); (embryonic stage 13, RNA in situ); 2 more
- CG14715: (embryonic stage 16, RNA in situ); (embryonic stage 14, RNA in situ); 2 more
- CG14968: (embryonic stage 16, RNA in situ); (embryonic stage 13, RNA in situ); 2 more
- CG1572: (embryonic stage 13, RNA in situ); (embryonic stage 14, RNA in situ); 2 more
- CG1910 (uncharacterized protein): (embryonic stage 14, RNA in situ); (embryonic stage 15, RNA in situ); 2 more
- CG2021: (wandering third instar larval stage, in situ reporter)
- CG31145: (wandering third instar larval stage, in situ reporter)
- CG31337: (embryonic stage 14, RNA in situ); (embryonic stage 13, RNA in situ); 2 more
- CG31808: (embryonic stage 13, RNA in situ); (embryonic stage 15, RNA in situ); 2 more
- CG33158: (embryonic stage 14, RNA in situ); (embryonic stage 13, RNA in situ); 2 more
- CG3630: (embryonic stage 15, RNA in situ); (embryonic stage 13, RNA in situ); 2 more
- CG3829: (embryonic stage 14, RNA in situ); (embryonic stage 15, RNA in situ); 2 more
- CG4829: (embryonic stage 13, RNA in situ); (embryonic stage 14, RNA in situ); 2 more
- CG4968: (wandering third instar larval stage, in situ reporter)
- CG5114: (embryonic stage 16, RNA in situ); (embryonic stage 13, RNA in situ); 2 more
- CG5800: (embryonic stage 13, RNA in situ); (embryonic stage 14, RNA in situ); 2 more
- CG6937: (embryonic stage 14, RNA in situ); (embryonic stage 15, RNA in situ); 2 more
- CG7227: (embryonic stage 15, RNA in situ); (embryonic stage 16, RNA in situ); 2 more
- CG7458: (embryonic stage 13, RNA in situ); (embryonic stage 15, RNA in situ); 2 more
- CG8173: (embryonic stage 15, RNA in situ); (embryonic stage 13, RNA in situ); 2 more
- CG8839: (embryonic stage 13, RNA in situ); (embryonic stage 16, RNA in situ); 2 more
- CG9743 (uncharacterized protein): (embryonic stage 13, RNA in situ); (embryonic stage 15, RNA in situ); 2 more
- ClC-b (Chloride channel-b): (larval stage, in situ reporter) PMID:28579255
- cpo: (wandering third instar larval stage, in situ reporter)
- Cth: (third instar larval stage, transcript expression) PMID:1295740
- cv-d: (embryonic stage 14, RNA in situ); (embryonic stage 13, RNA in situ); 2 more
- CycB: (embryonic stage 13, RNA in situ); (embryonic stage 15, RNA in situ); 2 more
- Cyt-b5: (larval stage, in situ reporter) PMID:8725239
- D2hgdh: (embryonic stage 14, in situ reporter) PMID:12324946; (embryonic stage 17, in situ reporter) PMID:12324946; 3 more
- dom: (third instar larval stage, immunohistochemistry) PMID:11262242
- dpa: (embryonic stage 16, RNA in situ); (embryonic stage 14, RNA in situ); 2 more
- dpr17: (embryonic stage 16, RNA in situ); (embryonic stage 14, RNA in situ); 2 more
- drm: (embryonic stage 14, RNA in situ); (embryonic stage 13, RNA in situ); 2 more
- E2f1: (wandering third instar larval stage, in situ reporter)
- eater: (wandering third instar larval stage, RNA in situ) PMID:16239149; (third instar larval stage, in situ reporter) PMID:21809435; 2 more
- esg: (larval stage, in situ reporter) PMID:8725239; (embryonic stage, in situ reporter) PMID:8725239; 1 more
- Fatp3: (embryonic stage 15, RNA in situ); (embryonic stage 16, RNA in situ); 2 more
- Fkbp59: (embryonic stage 17, northern) PMID:10767531; (embryonic stage 16, northern) PMID:10767531
- fus: (embryonic stage 15, RNA in situ); (embryonic stage 13, RNA in situ); 2 more
- fz2: (first instar larval stage, immunohistochemistry) PMID:19460351; (second instar larval stage, immunohistochemistry) PMID:19460351
- Gale: (embryonic stage 13, RNA in situ); (embryonic stage 14, RNA in situ); 2 more
- geminin: (embryonic stage 15, RNA in situ); (embryonic stage 14, RNA in situ); 2 more
- GILT3: (embryonic stage 15, RNA in situ); (embryonic stage 13, RNA in situ); 2 more
- Hand: (first instar larval stage, in situ reporter) PMID:16455308; (embryonic stage 17, RNA in situ) PMID:12424518; 7 more
- He: (third instar larval stage, immunohistochemistry) PMID:19261847
- heca: (embryonic stage 17, in situ reporter) PMID:8575315; (third instar larval stage, in situ reporter) PMID:8575315; 2 more
- Herp: (wandering third instar larval stage, in situ reporter)
- Hexo2: (embryonic stage 16, RNA in situ); (embryonic stage 14, RNA in situ); 2 more
- Hml: (larval stage, in situ reporter) PMID:28476910
- hng3 (hinge3): (wandering third instar larval stage, in situ reporter)
- Hr3: (prepupal stage P2, immunohistochemistry) PMID:9165123; (prepupal stage P1, immunohistochemistry) PMID:9165123
- Hsdl2: (embryonic stage 13, RNA in situ); (embryonic stage 16, RNA in situ); 2 more
- Idgf1: (third instar larval stage, RNA in situ) PMID:9847235
- Idgf2 (Imaginal disc growth factor 2): (embryonic stage 14, RNA in situ); (embryonic stage 16, RNA in situ); 3 more
- Idgf3: (third instar larval stage, RNA in situ) PMID:9847235
- Idgf4: (third instar larval stage, transcript expression) PMID:9847235
- Idgf6: (embryonic stage 15, RNA in situ); (embryonic stage 13, RNA in situ); 2 more
- jumu: (embryonic stage 14, RNA in situ); (larval stage, immunohistochemistry) PMID:28350299; 3 more
- Klp61F: (embryonic stage 14, RNA in situ); (embryonic stage 13, RNA in situ); 2 more
- Klp67A: (embryonic stage 13, RNA in situ); (embryonic stage 14, RNA in situ); 2 more
- kn: (embryonic stage 13, RNA in situ); (embryonic stage 14, RNA in situ); 5 more
- l(2)k01209: (embryonic stage 14, RNA in situ); (embryonic stage 15, RNA in situ); 2 more
- l(3)mbn (lethal (3) malignant blood neoplasm): (larval stage, northern) PMID:8174791
- l(3)mbt: (third instar larval stage, RNA in situ) PMID:8555106
- lin-28: (embryonic stage 13, RNA in situ); (embryonic stage 16, RNA in situ); 2 more
- Lk6 (Lk6 kinase): (wandering third instar larval stage, in situ reporter)
- lncRNA:CR43857: (wandering third instar larval stage, in situ reporter)
- lola: (wandering third instar larval stage, in situ reporter)
- Lrch (Leucine-rich-repeats and calponin homology domain protein): (embryonic stage 16, RNA in situ); (embryonic stage 14, RNA in situ); 2 more
- LysRS: (embryonic stage 14, RNA in situ); (embryonic stage 16, RNA in situ); 2 more
- mars: (embryonic stage 14, RNA in situ); (embryonic stage 16, RNA in situ); 2 more
- Mcad: (embryonic stage 15, RNA in situ); (third instar larval stage, RT-PCR) PMID:32530419; 3 more
- Men: (embryonic stage 14, RNA in situ); (embryonic stage 13, RNA in situ); 2 more
- Men-b: (wandering third instar larval stage, in situ reporter)
- Mes2: (embryonic stage 13, RNA in situ); (embryonic stage 16, immunohistochemistry) PMID:17029287; 3 more
- MFS3: (embryonic stage 16, RNA in situ); (embryonic stage 14, RNA in situ); 2 more
- Mlf: (third instar larval stage, immunohistochemistry) PMID:22411814
- Mmp1: (embryonic stage 16, RNA in situ); (embryonic stage 14, RNA in situ); 2 more
- Mob2: (wandering third instar larval stage, in situ reporter)
- MsrA: (third instar larval stage, RNA in situ) PMID:1295740; (embryonic stage 13, RNA in situ); 3 more
- mthl13: (embryonic stage 16, RNA in situ) PMID:22711569
- Mtpalpha: (third instar larval stage, RT-PCR) PMID:32530419
- Mtpbeta: (third instar larval stage, RT-PCR) PMID:32530419
- Myc: (embryonic stage 14, RNA in situ); (embryonic stage 15, RNA in situ); 2 more
- N: (third instar larval stage, immunohistochemistry) PMID:24318532
- Nap1: (wandering third instar larval stage, in situ reporter)
- nclb (no child left behind): (embryonic stage 14, RNA in situ); (embryonic stage 16, RNA in situ); 2 more
- Nep4: (embryonic stage 16, RNA in situ); (embryonic stage 13, RNA in situ); 2 more
- NHP2: (embryonic stage 13, RNA in situ); (embryonic stage 15, RNA in situ); 2 more
- NimC1: (larval stage, immunohistochemistry) PMID:17363253
- Nle: (embryonic stage 14, RNA in situ); (embryonic stage 16, RNA in situ); 2 more
- nop5: (embryonic stage 15, RNA in situ); (embryonic stage 16, RNA in situ); 2 more
- Nplp2: (embryonic stage 14, RNA in situ); (embryonic stage 16, RNA in situ); 2 more
- Nup154 (Nucleoporin 154kD): (embryonic stage 17, northern) PMID:10511559; (embryonic stage 16, northern) PMID:10511559
- O-fut1: (embryonic stage 13, transcript expression) PMID:12526814
- odd: (larval stage, RT-PCR) PMID:21381183; (third instar larval stage, immunohistochemistry) PMID:18815369; 18 more
- olf186-M: (embryonic stage 16, RNA in situ); (embryonic stage 14, RNA in situ); 2 more
- P5cr-2: (embryonic stage 13, RNA in situ); (embryonic stage 14, RNA in situ); 2 more
- Pak3 (Pak3): (wandering third instar larval stage, in situ reporter)
- path: (third instar larval stage, in situ reporter) PMID:7796812
- PCNA: (embryonic stage 16, RNA in situ); (embryonic stage 13, RNA in situ); 2 more
- Pde1c: (embryonic stage 16, RNA in situ); (embryonic stage 13, RNA in situ); 2 more
- Pen: (third instar larval stage, northern) PMID:7790349
- Pepck1: (embryonic stage 13, RNA in situ); (embryonic stage 15, RNA in situ); 2 more
- Pfas: (embryonic stage 15, RNA in situ); (embryonic stage 14, RNA in situ); 2 more
- PGRP-LC: (embryonic stage 16, RNA in situ); (embryonic stage 14, RNA in situ); 2 more
- pita: (embryonic stage 14, RNA in situ); (embryonic stage 13, RNA in situ); 2 more
- PPO1: (third instar larval stage, in situ reporter) PMID:17418114
- PPO2: (third instar larval stage, immunohistochemistry) PMID:17418114; (third instar larval stage, in situ reporter) PMID:17418114
- PPO3: (third instar larval stage, in situ reporter) PMID:17418114
- Prat: (embryonic stage 15, RNA in situ); (embryonic stage 14, RNA in situ); 2 more
- Prps: (embryonic stage 16, RNA in situ); (embryonic stage 15, RNA in situ); 2 more
- Prx2: (embryonic stage 16, RNA in situ); (embryonic stage 13, RNA in situ); 2 more
- pths: (embryonic stage 13, RNA in situ); (embryonic stage 16, RNA in situ); 2 more
- Pvr: (third instar larval stage, immunohistochemistry) PMID:12446570
- Pxn: (embryonic stage 15, RNA in situ); (embryonic stage 13, RNA in situ); 2 more
- qua: (embryonic stage 14, RNA in situ); (embryonic stage 15, RNA in situ); 2 more
- RapGAP1: (embryonic stage 16, RNA in situ); (embryonic stage 13, RNA in situ); 2 more
- rdog: (wandering third instar larval stage, in situ reporter)
- Rel: (embryonic stage 13, RNA in situ); (embryonic stage 14, RNA in situ); 2 more
- rept: (embryonic stage 13, RNA in situ); (embryonic stage 16, RNA in situ); 2 more
- Rho1: (wandering third instar larval stage, in situ reporter)
- RnrS: (embryonic stage 15, RNA in situ); (embryonic stage 16, RNA in situ); 2 more
- RPA1: (embryonic stage 15, RNA in situ); (embryonic stage 13, RNA in situ); 2 more
- RPA2: (embryonic stage 13, RNA in situ); (embryonic stage 15, RNA in situ); 2 more
- Rrp1: (embryonic stage 16, RNA in situ); (embryonic stage 13, RNA in situ); 2 more
- Rrp5: (embryonic stage 14, RNA in situ); (embryonic stage 13, RNA in situ); 2 more
- scu: (third instar larval stage, RT-PCR) PMID:32530419
- Sdc: (embryonic stage 16, immunohistochemistry) PMID:8159748; (embryonic stage 14, RNA in situ); 3 more
- shg: (embryonic stage 15, RNA in situ); (embryonic stage 14, RNA in situ); 2 more
- Slbp: (embryonic stage 15, RNA in situ); (embryonic stage 16, RNA in situ); 2 more
- smid: (embryonic stage 15, RNA in situ); (embryonic stage 13, RNA in situ); 2 more
- Sply: (embryonic stage 13, RNA in situ); (embryonic stage 14, RNA in situ); 2 more
- srl: (embryonic stage 15, RNA in situ); (embryonic stage 13, RNA in situ); 2 more
- srp (serpent): (embryonic stage, in situ reporter) PMID:25398939; (embryonic stage 16, immunohistochemistry) PMID:18815369; 9 more
- Swim (Secreted Wg-interacting molecule): (embryonic stage 14, RNA in situ); (embryonic stage 16, RNA in situ); 2 more
- Ten-m: (embryonic stage 12, RNA in situ) PMID:8070401; (embryonic stage 13, immunohistochemistry) PMID:8070401; 1 more
- Tep1: (larval stage, in situ reporter) PMID:21063077
- Tep4: (embryonic stage 16, RNA in situ); (embryonic stage 15, RNA in situ); 3 more
- Tif-IA: (embryonic stage 14, RNA in situ); (embryonic stage 15, RNA in situ); 2 more
- timeout: (embryonic stage 14, RNA in situ); (embryonic stage 15, RNA in situ); 2 more
- Toll-4: (embryonic stage 17, RNA in situ) PMID:12617819
- Tom: (embryonic stage 14, immunohistochemistry) PMID:10662650; (embryonic stage 14, northern) PMID:10662650
- toto: (larval stage, in situ reporter) PMID:8725239
- Tre1: (embryonic stage 16, RNA in situ); (embryonic stage 13, RNA in situ); 2 more
- Treh (Trehalase): (embryonic stage 15, RNA in situ); (embryonic stage 14, RNA in situ); 2 more
- trol: (embryonic stage 16, RNA in situ); (embryonic stage 14, RNA in situ); 5 more
- tup (tailup): (embryonic stage 15, immunohistochemistry) PMID:19088091; (third instar larval stage, in situ reporter) PMID:36546531
- Uba2: (embryonic stage 16, RNA in situ); (embryonic stage 13, RNA in situ); 2 more
- Ugt317A1 (UDP-glycosyltransferase family 317 member A1): (embryonic stage 16, RNA in situ); (embryonic stage 15, RNA in situ); 2 more
- Ugt36A1 (UDP-glycosyltransferase family 36 member A1): (embryonic stage 17, in situ reporter) PMID:20483458; (embryonic stage, in situ reporter) PMID:8725239; 2 more
- upd3: (third instar larval stage, RT-PCR) PMID:20689801
- ush: (larval stage, immunohistochemistry) PMID:20876645; (larval stage, immunohistochemistry) PMID:11404479; 3 more
- vkg: (third instar larval stage, in situ reporter) PMID:15857916
- wg (wingless): (third instar larval stage, immunohistochemistry) PMID:19460351; (second instar larval stage, immunohistochemistry) PMID:19460351; 1 more
- whd: (third instar larval stage, RT-PCR) PMID:32530419
- wrapper: (embryonic stage 13, RNA in situ); (embryonic stage 15, RNA in situ); 2 more
- yemG3c: (embryonic stage, RNA in situ) PMID:1699639; (larval stage, RNA in situ) PMID:1699639
- yip2: (third instar larval stage, RT-PCR) PMID:32530419
- ytr: (wandering third instar larval stage, RNA in situ) PMID:15302597
- zfh1: (embryonic stage 13, RNA in situ); (embryonic stage 16, RNA in situ); 2 more

Further genes annotated to more specific terms (18):
Akt Antp Col4a1 ct dome et gig heix Jupiter lwr lz msn Pten Rheb Ser Su(H) Thor yki
